cytokinin biosynthetic process
Arabidopsis thaliana, Gene Ontology annotations

The chemical reactions and pathways resulting in the formation of cytokinins, a class of adenine-derived compounds that can function in plants as growth regulators.

Identifier: GO:0009691
Synonyms: cytokinin anabolism; cytokinin biosynthesis; cytokinin formation; cytokinin synthesis
Parent terms: is a cytokinin metabolic process; is a hormone biosynthetic process
Child terms with annotated genes: zeatin biosynthetic process (2)
Aspect: biological process
Evidence codes: IBA biological aspect of ancestor; IDA direct assay; IEA electronic annotation; IMP mutant phenotype; TAS traceable author statement

Genes annotated directly (10):
- IPT1 (isopentenyltransferase 1): acts upstream of or within, TAS PMID:11313355; TAS PMID:11479373 | involved in, IBA; IEA
- IPT2 (tRNAisopentenyltransferase 2): acts upstream of or within, IDA PMID:11313355
- IPT3 (isopentenyltransferase 3): acts upstream of or within, IMP PMID:18184738 | involved in, IBA
- IPT4 (isopentenyltransferase 4): acts upstream of or within, IMP PMID:11479373 | involved in, IBA
- IPT5 (isopentenyltransferase 5): involved in, IBA
- IPT6 (isopentenyltransferase 6): involved in, IBA
- IPT7 (isopentenyltransferase 7): acts upstream of or within, TAS PMID:16139212 | involved in, IBA
- IPT8 (ATP/ADP isopentenyltransferase): acts upstream of or within, TAS PMID:11313355 | involved in, IBA; IEA
- LOG9 (Putative lysine decarboxylase family protein): involved in, IBA
- STM (KNOX/ELK homeobox transcription factor): acts upstream of or within, TAS PMID:16139212

Genes annotated directly: involved in, IEA (7):
AT1G58460, AT3G30580, AT4G33800, AT5G38790, SOB5, SOFL1, SOFL2

Genes annotated directly: involved in, IEA; IBA (8):
LOG1, LOG2, LOG3, LOG4, LOG5, LOG6, LOG7, LOG8

Further genes annotated to more specific terms (2):
- CYP735A1 (cytochrome P450, family 735, subfamily A, polypeptide 1)
- CYP735A2 (cytochrome P450, family 735, subfamily A, polypeptide 2)
